microRNA set: GO0001819 positive regulation of cytokine production
Species: Mus musculus
Database: miEAA, miRWalk GO mature

microRNAs (9):
- mmu-miR-21a-5p
- mmu-miR-124-3p
- mmu-miR-298-5p
- mmu-miR-125b-5p
- mmu-let-7b-5p
- mmu-mir-483
- mmu-miR-30e-5p
- mmu-miR-425-5p
- mmu-miR-351-5p
